Organism: Mus musculus
Source: Mouse Genome Informatics, Mammalian Phenotype annotations of single-gene genotypes

Genes whose perturbation gives this phenotype (1):
- Dmp1 (dentin matrix protein 1): Dmp1<tm1Mis>/Dmp1<tm1Mis> PMID:21542006

Phenotype: arrested osteoblast differentiation
inability to produce skeletogenic cells that secrete osteoid, are capable of producing mineralized (hydroxyapatite) matrix, are located adjacent to or within osteoid tissue, and arise from the transformation of a preosteoblast cell, due to a block in the process to create a mature osteoblast
Identifier: MP:0011712
Parent terms: is a impaired osteoblast differentiation
